Organism: Rattus norvegicus
Source: SMPDB, Enrichment Map gene sets
Note: members projected from human orthologs

Genes (39):
- Abcc8 (ATP binding cassette subfamily C member 8)
- Abcc9 (ATP binding cassette subfamily C member 9)
- Adrb1 (adrenoceptor beta 1)
- Atp1a1 (ATPase Na+/K+ transporting subunit alpha 1)
- Atp1a2 (ATPase Na+/K+ transporting subunit alpha 2)
- Atp1a3 (ATPase Na+/K+ transporting subunit alpha 3)
- Atp1a4 (ATPase Na+/K+ transporting subunit alpha 4)
- Atp1b1 (ATPase Na+/K+ transporting subunit beta 1)
- Atp1b2 (ATPase Na+/K+ transporting subunit beta 2)
- Atp1b3 (ATPase Na+/K+ transporting subunit beta 3)
- Atp2a2 (ATPase sarcoplasmic/endoplasmic reticulum Ca2+ transporting 2)
- Cacna1c (calcium voltage-gated channel subunit alpha1 C)
- Cacna1g (calcium voltage-gated channel subunit alpha1 G)
- Cacna1h (calcium voltage-gated channel subunit alpha1 H)
- Cacna2d2 (calcium voltage-gated channel auxiliary subunit alpha2delta 2)
- Cacnb1 (calcium voltage-gated channel auxiliary subunit beta 1)
- Chrm2 (cholinergic receptor, muscarinic 2)
- Dlg1 (discs large MAGUK scaffold protein 1)
- Fxyd2 (FXYD domain-containing ion transport regulator 2)
- Hcn4 (hyperpolarization activated cyclic nucleotide-gated potassium channel 4)
- Kcna5 (potassium voltage-gated channel subfamily A member 5)
- Kcnd3 (potassium voltage-gated channel subfamily D member 3)
- Kcne1 (potassium voltage-gated channel subfamily E regulatory subunit 1)
- Kcne2 (potassium voltage-gated channel subfamily E regulatory subunit 2)
- Kcnh2 (potassium voltage-gated channel subfamily H member 2)
- Kcnj11 (potassium inwardly-rectifying channel, subfamily J, member 11)
- Kcnj2 (potassium inwardly-rectifying channel, subfamily J, member 2)
- Kcnj3 (potassium inwardly-rectifying channel, subfamily J, member 3)
- Kcnj4 (potassium inwardly-rectifying channel, subfamily J, member 4)
- Kcnj5 (potassium inwardly-rectifying channel, subfamily J, member 5)
- Kcnj8 (potassium inwardly-rectifying channel, subfamily J, member 8)
- Kcnk1 (potassium two pore domain channel subfamily K member 1)
- Kcnq1 (potassium voltage-gated channel subfamily Q member 1)
- Prkaca (protein kinase cAMP-activated catalytic subunit alpha)
- Scn5a (sodium voltage-gated channel alpha subunit 5)
- Slc8a1 (solute carrier family 8 member A1)
- Snta1 (syntrophin, alpha 1)
- Sntb1 (syntrophin, beta 1)
- Tpm2 (tropomyosin 2)

Pathway: Propranolol Action Pathway
Identifier: SMP0000307
